Organism: Homo sapiens
Source: Alliance of Genome Resources disease annotations
Evidence codes: IDA direct assay; IEP expression pattern

Associated genes (17):
- CDKN1A (cyclin dependent kinase inhibitor 1A): marker, IEP PMID:23324739
- FGF2 (fibroblast growth factor 2): marker, IEP PMID:11078065
- HIF1A (hypoxia inducible factor 1 subunit alpha): marker, IEP PMID:12838021
- ICAM1 (intercellular adhesion molecule 1): marker, IEP PMID:8562031
- IL1A (interleukin 1 alpha): marker, IEP PMID:12768791; IEP PMID:7503375
- IL1R1 (interleukin 1 receptor type 1): marker, IEP PMID:8737779
- IL2 (interleukin 2): implicated, IDA PMID:8737779
- IL6 (interleukin 6): marker, IEP PMID:21311206; IEP PMID:8652157
- MMP1 (matrix metallopeptidase 1): marker, IEP PMID:12768791
- MMP2 (matrix metallopeptidase 2): marker, IEP PMID:15620146
- MMP9 (matrix metallopeptidase 9): marker, IEP PMID:15620146
- RELA (RELA proto-oncogene, NF-kB subunit): marker, IEP PMID:24690988
- TLR2 (toll like receptor 2): marker, IEP PMID:24690988
- TLR4 (toll like receptor 4): marker, IEP PMID:24690988
- TNF (tumor necrosis factor): marker, IEP PMID:21311206
- TP53 (tumor protein p53): marker, IEP PMID:9455944
- VEGFA (vascular endothelial growth factor A): marker, IEP PMID:11078065

Disease: cholesteatoma of middle ear
A mass of KERATIN-producing squamous EPITHELIUM that resembles an inverted (suck-in) bag of skin in the MIDDLE EAR. It arises from the eardrum (TYMPANIC MEMBRANE) and grows into the MIDDLE EAR causing erosion of EAR OSSICLES and MASTOID that contains the INNER EAR.
Identifier: DOID:10964
Synonyms: aural cholesteatoma; aural cholesteatomas; cholesteatoma of middle ear and/or mastoid; cholesteatoma of middle ear and mastoid; cholesteatoma of the middle ear; epidermosis of ear
Parent terms: is a middle ear disease; is a cholesteatoma
